PMC2481274-pone.0002737.s004.xls-IFNleuk 15 up-reg-Gene Symbol
Homo sapiens, Enrichr library Rummagene signatures

Study: PMC2481274
Set type: gene sets mined from supplementary tables of open-access papers
Resource: https://rummagene.com/

Labelled up (25):
DTX3L, EIF2AK2, HERC6, IFI44, IFIH1, IFIT1, IFIT1B, IFIT3, IRF7, IRF9, ISG15, LAMP3, MX1, MX2, OAS1, OAS2, PARP9, PLSCR1, RIGI, RSAD2, SP110, STAT1, TRIM14, TRIM69, ZC3HAV1
